GO term: regulation of cytokinesis, actomyosin contractile ring assembly
Species: Macaca mulatta
Database: Gene Ontology annotations
Description: Any process that modulates the frequency, rate or extent of cytokinesis, actomyosin contractile ring assembly.
Identifier: GO:2000431
Synonyms: regulation of contractile ring assembly
Parent terms: is a regulation of cytokinetic process; is a regulation of cellular component biogenesis; is a regulation of actomyosin structure organization
Regulates: regulates actomyosin contractile ring assembly
Aspect: biological process
Evidence codes: IEA electronic annotation

Genes annotated directly (1):
- ECT2 (epithelial cell transforming 2): involved in, IEA
